# CORVET complex

Organism: Aspergillus nidulans FGSC A4
Source: Gene Ontology annotations
Aspect: cellular component
Evidence codes: IBA biological aspect of ancestor

A multimeric protein complex that acts as an endosomal tethering complex (CORVET = class C core vacuole/endosome tethering) by cooperating with Rab GTPases to capture endosomal vesicles and trap them prior to the action of SNAREs; the complex is involved in endo-lysosomal biogenesis and required for transport between endosome and vacuole. The Saccharomyces cerevisiae complex contains Vps8p, Vps3p, Pep5p, Vps16p, Pep3p, and Vps33p.

Genes annotated directly (3):
- ANIA_00244 (CORVET complex membrane-binding subunit VPS8): part of, IBA
- ANIA_00763 (protein vps3): part of, IBA
- ANIA_02418 (tethering complex ATP-binding subunit VPS33): part of, IBA

Identifier: GO:0033263
Parent terms: is a vesicle tethering complex; part of endosome
